Organism: Rattus norvegicus
Source: Gene Ontology annotations
Aspect: biological process
Evidence codes: IBA biological aspect of ancestor; IEA electronic annotation; ISO sequence orthology; ISS sequence or structural similarity

Genes annotated directly (3):
- Tyrobp (transmembrane immune signaling adaptor Tyrobp): involved in, ISS; IEA; ISO
- Klrk1 (killer cell lectin like receptor K1): acts upstream of or within, ISO
- Klrd1 (killer cell lectin like receptor D1): involved in, ISS; IBA; ISO

Genes annotated directly: involved in, IBA (5):
Klrc1, Klre1, Klrh1, Klri1, Klri2

Genes annotated directly: involved in, ISO (5):
- Klrc2 (killer cell lectin like receptor C2)
- Clec4a (C-type lectin domain family 4, member A)
- Clec7a (C-type lectin domain containing 7A)
- Plcg2 (phospholipase C, gamma 2)
- Syk (spleen associated tyrosine kinase)

GO term: stimulatory C-type lectin receptor signaling pathway
The series of molecular signals initiated by the binding of C-type lectin to its receptor on the surface of a target cell, and resulting in cellular activation.
Identifier: GO:0002223
Synonyms: stimulatory C-type lectin receptor signalling pathway
Parent terms: is a innate immune response activating cell surface receptor signaling pathway; is a cellular response to lectin
